Organism: Caenorhabditis elegans
Source: WormEnrichr library Anatomic Associations WormBase 2018
Set type: genes associated with an anatomical structure

Genes (91):
ace-1 arl-13 arl-6 atat-2 atg-18 bbs-1 bbs-2 bbs-5 bbs-8 C33A12.4 casy-1 che-13 che-2 clc-6 coel-1 daf-7 dhc-3 dop-6 dyf-11 dyf-13 dyf-18 dyf-5 dyla-1 dylt-2 dyrb-1
eat-20 eat-4 efhc-1 efn-2 egl-3 egl-43 F47G4.5 flp-3 goa-1 grd-8 hecw-1 hyls-1 idpp-1 ifta-1 igcm-1 ins-11 ins-2 ins-22 ins-23 ins-3 ins-4 ins-5 ins-6 ins-7 ins-8
jbts-14 kal-1 let-756 madd-4 mapk-15 mks-3 mksr-2 myrf-1 nphp-1 nphp-2 nphp-4 npr-1 npr-2 nssp-59 nubp-1 ocr-4 osm-12 osm-5 osm-9 paqr-1 pcrg-1 pdfr-1 pkc-2 ric-4 ser-2
snf-3 sox-2 sox-3 tba-9 tbb-4 tmem-17 tmem-231 trpa-1 tub-1 tyra-3 uig-1 unc-103 unc-5 unc-7 unc-9 vab-3

Gene set: outer labial neuron(WBbt:0006801)
